Organism: Candida tropicalis MYA-3404
Source: Gene Ontology annotations
Aspect: molecular function
Evidence codes: IEA electronic annotation

Genes annotated directly (1):
- ERG7 (lanosterol synthase): enables, IEA

Further genes annotated to more specific terms (17):
- ADE2 (phosphoribosylaminoimidazole carboxylase)
- AGM1 (phosphoacetylglucosamine mutase)
- ARO7 (chorismate mutase)
- CTRG_02675 (pseudouridine synthase)
- CTRG_02810 (pseudouridine synthase)
- CTRG_03289 (pseudouridine synthase)
- CTRG_03749 (pseudouridine synthase)
- CTRG_04192 (uncharacterized protein)
- CTRG_05358 (bifunctional DRAP deaminase/tRNA pseudouridine synthase)
- CTRG_05613 (phosphoribomutase)
- GAR1 (H/ACA snoRNP pseudouridylase subunit)
- GPM1 (phosphoglycerate mutase)
- GPM2 (Gpm2p)
- PGM2 (phosphoglucomutase)
- PMM1 (phosphomannomutase)
- PUS4 (pseudouridine synthase)
- PUS7 (pseudouridine synthase)

GO term: intramolecular transferase activity
Catalysis of the transfer of a functional group from one position to another within a single molecule.
Identifier: GO:0016866
Synonyms: mutase activity
Parent terms: is a isomerase activity
Child terms with annotated genes: chorismate mutase activity (1); pseudouridine synthase activity (9); intramolecular phosphotransferase activity (6); oxidosqualene cyclase activity (1); 5-(carboxyamino)imidazole ribonucleotide mutase activity (1)
